# Rnf2 (ring finger protein 2) (part 1 of 4)

Organism: Mus musculus
Source: TFLink, small- and large-scale evidence

Targets (16556):
Tmem131l Rsph1 Kcne3 Rfxap Cope Syn1 Nfam1 Zwilch Gadl1 Trp73 Twsg1 Spata9 Flna Isl2 Rtl4 Zfp90 Itga5 Maml3 Cxcr5 Gprin2 Pex11a Cd1d2 Zkscan5 Nwd2 Npy6r
Bcat2 Abcg4 Tnks Rwdd4a Cd55 Arhgef10 Endog Zfp446 Cnih1 Nherf4 Capn5 Mas1 Srsf6 Ddn Prss43 Fez1 P2rx7 Clec12b Hpn Serpinb9 Spata1 Adipoq Ier3ip1 Slmap Msrb3
Rbm7 Apobec3 Cngb1 Aoc1 Ctps2 Pcnx3 Ca3 Zfp799 Sptssb Apc2 Mgp Rasgrf2 Chrnb4 Flot2 Mylk Gadd45g Ifnz Ipcef1 Prpf31 Olfml2b Casp1 Slu7 Slitrk5 Eml1 Ccdc34
Slc1a4 Cyb5r4 Pole2 Ankub1 Mbd6 Gcsh Vwa1 Celsr2 Ddr1 Qpct Casp7 Gm9996 Cd226 Lgsn Adgrl3 Slc7a10 Antkmt Art2b Ccdc141 Nap1l1 Kif13a Zfhx3 Dhx8 Metap1d Ube2e3
Iqsec2 Ankrd6 Erp44 Dnaaf8 Rps3a1 Masp1 Irx4 Nkain3 Pet100 Elavl1 Qrich2 Aadacl4 Zbtb37 Pcsk2 Atp8b3 Rngtt Slc1a1 Plce1 Phc2 Slc27a6 Fbxl14 Eif4enif1 Upk3bl Col25a1 Uba2
Hdhd2 Grk2 Acss2 Gm4707 Dhx33 Rpl7 Adipor2 Usp43 F2rl2 Gstm6 Scarb2 Tuba8 Clic6 Arhgap19 Mtg2 Skor2 Mapk12 Hcn1 Sec23a Atp6ap1 Nck1 Apoe Gatc Klhl15 Glce
Pde9a Gm16181 Zfp697 Pls1 Zdhhc15 Rims1 Hmox1 Rida Wdr90 Galnt4 Tada2b Cyp27b1 Spon2 Ppie Nol3 Ush2a Zfp40 Mcm7 Kif26a Ms4a6c Abcb9 Rps18 Il9 Ptprm Filip1
Fam98c Dcaf6 Avl9 Swsap1 Aoc3 Camk2g Dck Cdc123 Alg13 Slamf1 Pals2 Chsy3 Bcl11a Ckmt1 Zfp719 Cdkl4 Cers4 Rab5a Nkiras1 Slc2a4 Gm867 Rbms1 Hyal3 Kat6b Morn5
Dlx1 Prpf39 Sycp3 Hk3 Mblac2 Txn1 Brwd1 Apol7a Atoh1 Lpar2 Tex50 Tdrd6 Trim69 Pde7a Ghr Ndc80 Fscn1 Inf2 Mon1b Tmc7 Baat Irs1 Mgat3 Pcdhgb7 Chmp5
Pkn3 Pinlyp Or2a25 Naa12 Zdhhc2 H2ac10 Rrbp1 Mettl13 Ogfr Best2 Samd9l Dnah6 Abi3bp Stag1 Dyrk1a Akr7a5 Spaca7b Klra1 Foxn3 Traj27 Osbpl10 Stard13 Ehhadh Nrip3 Htr6
Rabgap1l Akr1b10 Lrp1 Hapln1 Cdk20 Has2 Fip1l1 Dennd4c Txnrd2 Dhrs3 Lin54 Pbx4 Fosb Aox1 Snurf Casp14 Trmt6 Hdac9 Gtf3c3 Nmt2 Phf21b Dnajb2 Ctnnd1 Mthfr Gm14326
Cdr2l Slc6a3 Dlgap1 H2-T5 Fhip1a Taf9b En1 Prelid1 4930524J08Rik Acaa2 Fli1 Fggy D630044L22Rik Wdr75 Rasa3 Fgb Adamts10 Sowahb Stxbp3 Zdhhc24 Itm2c Rbm41 Farsa Gm10384 Ppil3
Mtmr10 Kcnq1 Ahsa2 Map2k5 Rfesd Flnb Icam1 Mif4gd H2-T23 Tmem145 Wipf1 Pvr Aurkb Gad2 Spz1 Abcf2 Fam184b Drg2 Pla2g2c Stx2 Lsm5 Plekhf2 Gm15217 Wapl Hes2
Cxcl5 Fgfr2 2510039O18Rik Npnt Armcx3 Ubr4 Ufd1 Hes1 Ddx18 Dpm1 Sfxn1 Spaca7 Hibch Ppm1n Zbtb49 Sdsl Tmem47 Fam193a Rad18 Brd8 Or8b1 Kmt2b Zbtb11 Slc1a3 Rbm43
Anxa4 Jakmip2 Ptrh1 Shisa6 Ighv10-3 Tars3 Noc4l Cyp2d34 Myh13 Gal3st1 Lrrc37a Stk11ip Lrrtm1 Tyms Cadps2 Ndfip2 Foxc2 7530416G11Rik Plekhg1 Zfp386 Zfp182 Shisal1 Ddx3x Itm2a Naif1
Gabrd Lactb2 Cdc45 Sox14 Sel1l Peli1 Nthl1 Uba5 Ykt6 Sipa1 Usb1 Hhipl2 Or52n5 Maf Nrip2 Miox Gm20715 Ddost Septin3 Bcdin3d Snapc5 Pde10a Vipr2 Smyd3 Tanc1
Tex21 Ccr4 Rps9 Trpd52l3 Orm3 Rpl39 Casp16 Prelid3b Siva1 Pdgfrl H2-Q7 Purb Art4 Slc66a3 Pex13 Hk1 Slc2a9 Kcnh6 Shmt2 Nelfb Lamp2 Mrpl52 Entrep2 Kdm5b Cacfd1
Inafm2 Afap1l2 Aktip Atad2b Cspp1 Asic3 Osbpl2 Des Depdc7 Haus6 Zfp1008 Abt1 Epm2aip1 Kif3c Mfap3 Boc Isca2 Psma7 Zcchc17 L3mbtl1 Zfp709 Zc2hc1c Ehd3 Dhx29 Psg16
Ces2f Cenpb Gdnf Foxq1 Pacsin1 Pdpk1 Trbj2-2 F11r Bloc1s1 Ccdc180 Mrpl43 Nherf1 Tgfbr1 Gm14496 Polr2l Tmem63c Atp6v0a4 Eogt Cxcl11 Plekha4 Cltc Adamts9 Zglp1 Dynlt5 Sptbn4
Mocos Tmtc4 Mtf1 Zkscan7 Irf4 Kif1c Nr2c1 Prkcd Dus4l Ivns1abp Zfp575 Agtr1b Fem1a Galm Fut8 Micall2 Ddx23 Wfdc17 Pdk3 Zfp622 Smim20 Arxes2 Thoc2 Gatad1 Nipsnap3b
Dcaf1 Pirb Matk Snx33 Pctp Cap2 Golt1b Yrdc Brms1l Taf6l Slc37a2 Rtf1 Tmem94 Clec7a Il24 Magi1 Zfp646 Abca7 Cog3 Net1 Akirin1 Cast Slc9b1 Foxj1 Ush1g
Lamtor3 Hdc Baz2b Fgfbp1 Acad12 Ccdc50 Fam110a Gnb1 Ttc12 Dedd2 Cryzl2 Actl6a Gm5431 Arhgap44 Ppp1r12c Thap3 Lrpprc Ywhaq Tmem40 Syngap1 Esyt3 Gm28557 Stambp Dnaaf10 Zfp189
Kif3b Ppp1r10 Wiz H6pd Slc71a2 Klhl42 Eif3b Esrp1 Ly6e Hras Kiaa0895 Memo1 Tpo Camk2d Dbn1 Rgl1 Hoxc12 Calhm5 Gnpda2 Tfip11 Cops6 Mecp2 Ankrd16 Cyp2b23 Tcfl5
H2-M3 Ppara Ephb3 Tyw2 Gldn Zfp354c Pip4k2a Ang Lrrtm2 Fbxl7 Gm11541 Zfhx2 Rbsn Tmem238 Vwa5a Plin4 Oaz1 Ctxn2 Acsm3 Mindy3 Zfp746 Mapk3 Rassf5 Klc1 Grid1
Trim37 Smarcal1 Sco1 Hectd3 Lonrf3 Chst8 Fzd5 Lyst Itfg2 Frat2 Glra3 Ccdc90b Col5a1 Igkv1-135 Tex46 Rab39a Rgs8 Rps6ka3 Cbr3 Anxa5 Srsf7 Sugp1 Ate1 Pld2 Stpg1
Meis1 Rcor1 Gpr27 Flt4 2210016L21Rik Nfatc2ip Slc47a2 Dpf3 Tbc1d12 Tmem119 Vps18 Ints1 Lsm4 1700003F12Rik Hlx Rab32 Nr2c2 Itpripl2 Mal2 Amotl2 Eme2 Olig2 Tor4a Zfp853 Sigirr
Exoc1l Gsdma3 Nat8f1 Hmgxb4 Get1 Slc33a2 Cpa5 Lamp5 Cacng1 Lrrc58 Elob Eci2 Plin5 Olfml3 Sp7 Zfp354a Akr1cl Mn1 Tmem115 Tmem170 Ncbp1 Cep70 Arrb2 Moxd1 Fam186b
Retreg2 Ctu1 Zfp532 Nudt14 Bub1b Ier5l Zfp821 Scaf1 4930518I15Rik Plch2 Il21 Vti1b Ebna1bp2 Slit3 Grhl2 Or10h5 C1qbp Irf8 Uba1 Parpbp Smox Paxbp1 Shkbp1 Tro Or10h28
Tefm Rsph3b Fcgr2b Pim3 Cd160 Zfp975 Slc25a1 Ccdc78 Trav3-4 Ppil1 Apcdd1 Chd6 Bet1 Fbxw17 Vcan Trp53i13 Ilrun Tdpoz2 Gm29394 Sectm1b Ythdf1 Spata18 Wfdc9 Bud31 Lhx8
Ciao2b Hira Ttf1 Virma Ephb2 Cmtm5 Inpp5e Tmed7 Brip1 Sp2 Capn15 Nek4 Dennd6a Chodl Fcrl5 Cdx2 Rai1 Ctsa Glrb Ccdc122 Sox10 Tpx2 Etnk2 Ubr2 Cct8
Stk36 Atp5mj Marcks Smc6 Bex3 Zbtb43 Rad51 Tfdp2 Cfap221 Spata33 Gabrb3 Slc9a4 Clec4a3 Duoxa2 Mcc Zfp831 Rcn1 Ran Stbd1 Tmem138 Cacna2d1 Bcl2l12 Scube1 Shf Lmnb2
Mplkip Clrn1 Arl4d Mxi1 Erich6 Aldh3a2 Slc6a18 C2cd4d Shisa3 Rad52 Myl9 Grik1 Fbxo16 Csrp2 Nlrc3 Arhgef37 Styx Orc5 Gprasp3 Cdh2 Zmym4 Sh3tc1 Eif4g1 Cd46 Naip6
Abcb1a Rpl23a Anapc2 Psmd11 Kcnip3 Fbxo15 Ltbp2 Map3k12 Zdhhc17 Shmt1 Cmklr1 Cstdc2 Atp8b2 Cbs Selenoh Tmem39a Iqcf1 Epas1 Hopx Map3k2 Mt1 Atp6v0e2 Milr1 Mmp16 Smarca1
Dnm1 2410137M14Rik Spata3 Uchl1 Dusp18 Tgfbi Smpd2 Irak4 Tor1aip1 Apob Zfp429 Gpr85 Erbin Nat1 Gorab Nme7 Cyct Man1b1 Dsel Mbp Ndufc2 Sncaip Morc3 Mamld1 Mbd3l1
Sh3gl2 Fzd10 Rnd2 Gm11042 Gtpbp1 Ftcd Ap3s1 Rgs10 Myef2 Fbxl19 Prg4 Lgals12 Trip10 Sapcd2 Gfra2 H2-Eb1 Smok2a Mettl24 4833439L19Rik Tmem275 Ms4a13 Bcl9 Pfdn4 Znhit2 Fmc1
Champ1 Tirap Bclaf1 Mamdc2 Faf1 Mamdc4 Misfa Gm17535 Pkp1 Prpf38a Elovl7 Paqr6 Kifc3 Stc1 Prr18 Synpo2 Papss1 Klhl17 Myh14 Tmem219 Chic1 Serpina3i Ppp2r2b Neurog1 Clip4
Eif4e1b Islr Fut4 Rab30 Ankrd9 Npc2 Scand1 Sema4g Lmf2 Spaca1 Hspb2 Pfkfb3 P3h1 Cacnb1 Glo1 Ccdc43 Pglyrp1 Pip4k2b Cabcoco1 Tk2 Tmem131 Sbf2 Pm20d2 Klhdc10 Gal
Ece1 A030005K14Rik Psd3 Il34 Fcor Bnip1 Dnm3 Fndc3c1 Dnase1l1 Orm2 Rab27b Micu1 Zfp672 Cerkl Ltb Mob1b Slc23a2 Rbpjl Schip1 Uba6 Rps25 Ccn4 Ttll1 Smok2b Zfp36
Slc22a14 C2cd5 Tp63 Stx18 Sp140 Wdr12 Pfkl Zfp251 Map2k4 Jcad Lamc1 Ms4a6b Fndc3a Nacad Hacd4 Aldh16a1 Igsf21 Sec11c Nr5a2 Myl7 Fig4 3100002H09Rik Snapc3 Fasn Traj53
Art1 Pabir2 Ttc7b H2-M10.4 Lzts1 Csnk2b Ubxn2a Kcnb2 Ano4 Trabd2b Cdk7 Slc39a1 Aifm2 Rnf7 Asz1 Gtpbp8 Jak1 Cisd1 Ufc1 Cd200l1 Tbl1x Yipf7 Selenoo Tmem91 Anp32a
Zfp593 Inhbb Aldh7a1 Zbtb7a Fbxo28 Kdm4d Hoxb8 Hba-x Slc25a39 Pank1 Trmt2b Mios Polr1d Gm28041 Plk4 Flvcr1 Parn Dcn Fuca1 Slc27a1 Pkd2l1 Nkpd1 Gabarapl1 Atp5f1d Bex2
Nlrp6 Cc2d2a Gigyf1 Igkv7-33 Vmn2r3 Mospd2 Tmem179 Ptgr3 Pttg1ip2 Cdc37l1 Zfp981 Hars2 Fah Ciz1 Ccdc102a Rhox13 Ap2a2 Sema6a Garnl3 Tesk1 Spty2d1 Dlec1 Mtif2 Miip Slfn8
Msantd3 Ptma Slc24a1 Cntf Creb3 Snn L1cam Hpcal4 Ephx4 Gcc1 Ckap2l Nufip2 Ilk Osbpl6 Gsk3a Eif1ad Irf2bpl Btbd18 Slc38a1 Calr3 Dvl1 Naa16 Tpbg Rnf19a Gulo
Aldh5a1 Spata19 Lmx1a Mid1 Spata6 Klk1b22 Os9 Ndufs4 Tpgs1 Wdr77 Zfp791 Fgd5 Btbd8 Or12j4 Ly6g6e Fkbp1a Atcay Acbd7 Rnf123 Slc13a3 Creb3l2 9530068E07Rik Ube2v2 Tpst1 Or2y1g
Zbtb9 H2az1 Mcf2l Tril Helq Mrpl13 Igkv6-32 Wdfy2 Sox21 Rad51d Snu13 Ube3b Prss36 Opn1sw Rbfox3 Sfxn3 Zfp747l1 Plagl2 Sbsn Dpy19l3 Coq8b Plk5 Nudt3 Clptm1 Nol4l
Il27ra Dnajc2 Cd33 Top6bl Tgfbr2 Il12rb1 Ift43 Zbtb20 Plppr1 Gripap1 Slc7a5 Prl5a1 Pax8 Tsg101 Nampt Traj58 Carhsp1 Gpr37l1 Sfmbt1 Gm20696 Col13a1 2310079G19Rik Hoxb6 Paxx Tctn1
Trim30a Card11 Wdr24 Acyp1 Commd7 Osmr Nrm Camkk1 She Pycr3 Col10a1 Cipc Rimkla Acbd6 Prss45 Pate2 Exoc6 Mapk6 Rpl10 Akap8 Gm11437 Slc23a4 Mid1ip1 Pask Setmar
Kcnmb4 Dstyk Id1 Pif1 Gsto2 Resp18 Smpdl3b Evi2b Slc35d3 Prss42 Spryd7 Gulp1 R3hcc1l Pyy Adsl Noxred1 2200002D01Rik Ndufa12 Chst5 Dazap2 Ccdc186 Csrnp1 Rp9 Ptcd2 Utp11
Cox11 Gm10718 Pidd1 Minpp1 Sgo1 Dpysl5 Cab39 Unk Cd24a Ppm1d Cfap57 Ccnd2 S100a1 Rara Zmym3 Txnl4b Htatsf1 Pop5 Gpkow Higd1b Zbtb8a Esrra Wfdc2 Snx18 Fzd9
Pcdhga9 Erc2 Kcnk1 4933408J17Rik Birc5 Asic4 Dennd1c Mesp1 Zfat Zkscan2 Fyb1 Cdk5 Klf3 Fam181a Zfyve9 Cdh7 Ccdc121 Tgm1 Ppp1r36 Nop16 Coro2b Grm7 Lnpep Abca16 Polr2c
Apol7e Abhd17a Itgb8 Batf Utp20 Apol6 Poli Izumo1r Trpm4 Ndufb10 Gpatch3 Tmem42 Tnnt1 Dctn3 Pygb Bmyc Serpinb6b Fibin Safb2 Exosc5 Lingo3 Smdt1 Wdr83 Nr2c2ap Tmem121
Rad51b Vipas39 Psmb3 Cyp51 Nfxl1 H2-K1 Rab7 Ror2 Nutf2 Sult2b1 Dhrs4 Gtf2e2 Efr3a Klhdc8a Zfp706 Glg1 Sox11 Hsp90ab1 Myo3a Gm10754 B4galt7 Jag1 Cend1 Rps10 Cecr2
Hes7 Sirt4 Eif4a2 Zfp617 Atrip Tmem54 Upp2 Olig3 Eml3 Madd 9630041A04Rik Prrc1 A830005F24Rik Mrpl15 Sapcd1 Gins4 Rps27 Tenm3 Tcof1 Cfap54 Abca3 Tceal1 Mafa Fes Hoxa9
Gm10300 Myadm Rbpms Taar8a Ppip5k2 Grk1 Dmrtc2 Leo1 Rhoj Foxd4 Cfi Psmd10 Mast2 Trappc14 Heca Mis18bp1 Gpr39 Gm8206 Zfp704 Slc25a21 Gm21954 Ube3c Msh3 Zfp438 Elmo1
Prxl2c Hcls1 Ccer1 Kiaa1522 Tagln2 Zfp385b Celf5 Krtap1-5 Cdc42se1 Ube2q1 Endov Il13 Ttyh1 Mapk14 Cbx8 Asb7 Rab6b Cbln3 Hal Zfp442 Zfp286 Fkbp9 Mtmr2 Rpia Cox19
Hdac1 Cldnd1 Ulk1 Arl6ip6 Pprc1 Cnnm4 Kcp Fzd2 Hdgf Irf1 Tlr11 Rsl1 Kcnn3 Psme3ip1 Ccdc162 Tubd1 Gin1 Fer1l6 Ttl Gnb1l Pcolce Fbxo10 Kmo Zc3h13 Capza1
B4galt1 Rnf44 Reep1 Tph2 Slc44a2 Mcm3 Ext1 Gm17617 Msl2 Hoxc4 Chrdl1 Aip Pcnx1 Gnb4 Prdm16 Prpf19 Arrdc3 Pkn1 Ntmt1 Kansl3 Gatb Vgll4 Spns2 Ndufb5 Nfe2l2
Chchd2 Kitl 4933415A04Rik Tbp Zfp39 Arhgef18 Scn1a Slc16a14 Sptssa Fap Cnksr1 Pla2g6 Tmem106c Lbx1 Gm26965 Edn1 Phykpl B3galnt1 Acsm1 Tspyl4 Spink8 Il1rapl1 Hbs1l Tatdn1 Cox18
Zswim1 Lsm6 Abitram Primpol Acot9 Rnf4 Clec2h Pip5k1a Emilin3 Pld6 Pakap Adprhl1 Pcdha4 4930408O17Rik 4930535I16Rik Slc14a2 Ssb Rbp4 Cdk2ap1 Btd Epha7 Klrb1c Iapp Ephx1 Arhgap9
Hsbp1 Prkn Arb2a Bdkrb1 Nbl1 Stard3nl Pwwp3b Nle1 Slc48a1 Vat1l Rab3b Gle1 Brd7 Gm3739 Pla2g7 Sik2 Ino80e Zfp142 Bsg Cwf19l1 Ccer2 Taar7f Cfap91 Rnf113a1 Plpp3
Nos1ap Prdm11 Prkar1b Sfi1 Kbtbd3 Ambra1 Eid1 Tfap4 Mns1 Dusp14 Picalm Slc46a3 Enox1 Epo Safb Tmod4 N4bp2l1 Dpep2 Gnl3 Klrk1 Igkv4-53 Igdcc3 Pank2 Gusb Polm
Fscn2 Kctd16 Gm8369 Cul7 Jmjd8 Polr3k Flt1 Rrn3 Chtf8 Adad2 Tcta Cnot8 Pip5kl1 Crybb3 Amz2 Foxo4 Adh7 Tmem223 Spry1 Mllt11 Pgd Dennd10 Snrpd3 Acadl Setd7
Timm29 Chgb Lztr1 Cd2bp2 Nr4a1 Usp49 Nono Gm3604 Atp1a3 Rnf227 Fer1l4 Gpr65 Clec2m Tgm2 Nectin4 Trim62 Gcm1 Ftmt Zfp296 Lipt2 Usp20 Ccnc Psg18 Necap2 Gm1043
Rapgef2 Stn1 Hmx2 Afg2a Stk31 Cebpg Ntf5 Rsu1 B3galnt2 Aen Nova1 Cracr2a Herpud1 Armcx4 Traj30 Gpr17 Cetn2 Zfp445 Man2a2 Gm10715 Gm42688 Bivm Cntnap5c Shoc2 Rom1
Mosmo Pcca Ankrd46 Mtus2 Ipmk Abcb10 Nlgn3 Rnf166 Ido2 Sema4b Mettl16 Ak3 Ift81 Ppp1r21 Phyhip Chmp6 Samtor Uchl5 Cox8c Hnrnpf Jam2 Gm7276 Pon2 Slf2 Nme9
Ppm1g Oas1c Rnf103 Srl Mecr Slc10a7 Pdgfd Nckap5l Commd9 Tcf15 Retreg3 Dclk2 Macroh2a2 Plekhb2 Yipf6 Adprs Pibf1 Chchd4 Gm6658 Slc25a48 Chrnd Map1b Pop7 Adhfe1 Etfdh
Ciart Mrpl46 Apela Smn1 Ccr7 Fkbpl Calcb Kcnn1 Slc25a20 Dnaja2 Srsf12 Grik3 Rps19bp1 Stk33 Lrp1b Cd70 Surf4 Cdk18 Tafa4 Ufsp1 Spin1 Pex11g Pigg Atp5pb Thbs4
Zar1 Rspo3 Slc5a2 Ccdc85c Lrrtm3 Tpt1 Notum Rpp25l Gpr12 Pcsk9 Foxc1 Zc3h12b Tbc1d22b Tle1 Pafah2 Zfp239 Hormad1 Hspbap1 Araf Eri2 Magi2 Tex15 Fnbp4 Cutc Sco2
Gpd1 Akr1c19 Pcnp Scn2b Inpp5b Aire Calcoco2 Slc9a8 Mrnip Il1rl1 Xlr4a Cttn Scube3 Ankrd34c Wdr47 Trim16 Pacsin2 Tsnaxip1 Tcn2 Tmed8 Mcts2 Phf2 Ybey Washc3 Mfap2
Rcbtb2 Gm10135 Tfpt Xkr7 Sbpl Tmem151b Slc35b1 Ly6m Psmd14 Ctxnd1 Bcl2a1d Tnfrsf13c Entrep1 Cmklr2 Cyb561d1 Npy1r Mfng Derpc Enthd1 Zfand5 Cmtm2a Abcc1 Potefam1 Adamts2 Timm21
Neurl2 Herc2 Tmem181a Cbx5 Fancg Fbxw11 Fgf6 Tmem232 Ndufab1 Serpinb8 Pxk Nrip1 Hhex Vcpip1 Ttf2 Psrc1 Tubb1 Zp3 Mea1 Ik Cyp24a1 Zfp276 Osgin2 Fxyd6 Lta
Macrod2 Ube2k Ptpn3 Xrcc3 Ecel1 Lefty1 Sri Bicd2 Rap1gap2 Rbm48 Fntb Rasal3 Foxi1 Maff Hgsnat Tnfaip3 Gprin3 Cxcr6 Ndufs7 Armcx5 Ociad1 Dzip1 Tal1 Pigw Ptprb
Aph1b Gstp1 1810010H24Rik Ankrd39 Npr2 Mak16 Smarcd1 Shcbp1l Tyw1 G6pdx Atg9a Ankrd45 Amhr2 Gabra2 Cfap157 Armcx2 Zranb1 Opa1 Gm15446 Arhgap27 Pappa2 Glud1 Wdr89 Ghrh Ddi2
Lzts2 Pth1r Slc39a7 Krtdap Phf23 Tmem106b Atf1 Hspg2 Gmps Triml2 Zfp629 Zfp747 Il22 Ergic3 Lrrc40 Itgb1 Rasgrf1 Hdgfl3 Esco2 Cpox Steap4 Pih1d2 Krtap6-3 Cdh15 Gmppa
Slc18a2 Phlda3 Hoxd13 Dbp Pramel1 Tspyl5 Nefm Atp5if1 Zfp809 Fer1l5 Ptpre Mrps18b Alkbh5 Ung Pdlim3 Zfp825 Gabra4 Cd74 Fam20a Blm Enox2 Tldc2 Otud6a Haus8 Ffar1
Oxtr Swap70 Il17ra Dnajb12 Larp1b Fam13a Snx27 Sin3b Pdf Pik3cb Gpld1 Dand5 Gipc2 Gpt2 Calr4 Defb1 Rab3gap1 Klhl36 Ngf Prg3 Chmp1a Xcl1 Slc61a1 Tef Cstf1
Mrpl18 Abcc6 Agbl4 Fras1 Cc2d1b Gnao1 Pnpla7 H3c2 D830039M14Rik Fam25a Gm3086 Pigh Cetn4 Lypd5 Spmap2l Fmnl3 Cep350 Lad1 Slc25a38 Micall1 Ppp2cb Fgf11 Dnajb5 Rnf39 Cyp1b1
Asphd1 Gm10642 Tmem161a Serhl Mfap4 Scaf8 Klra5 Fhl1 Cyp2j11 Slc26a8 Eif6 Rbm8a Gm20431 Gldc Vps26a Ccnb3 Glul Dctpp1 Tpm3-rs7 Slc22a16 Tmem245 Tm9sf4 Tgfbrap1 Taf8 Wfdc13
Gorasp2 B3gat3 Zfand4 Sptlc1 Rgs3 Chst3 Art5 Fam187b Igkv10-96 Wdfy1 Chd7 H2ac15 Tigar Ube2i Glyr1 Ctbp2 Zfp57 Ano2 Gnai1 Klhl28 Foxf1 Tbc1d16 Havcr1 Hsd3b5 Best3
Exosc3 Hebp1 Abcd1 Myh6 Hecw1 Intu Pcdhga11 Cyb5d1 Zfp467 Nkx2-5 Klf4 Ubap1l Usp4 Dyrk4 Lbh Cep78 Cacng8 Tcl1 Gbf1 Igtp Glipr1l1 Usp22 Clgn Tchh Dhx37
Uqcrfs1 Sesn1 Cdh3 Rangrf Pcdhb17 Pacrg Large1 Necab1 Cntnap2 Arhgap40 Rpp14 Thnsl2 Cxcr2 Mcm3ap Unc119b Atp11c Upb1 Gm3248 Prkar2b Chchd5 Itprip Ankrd12 Slc45a4 Psenen Mtnd2
Zc3h6 Dok3 Vps36 Snx12 Gm10722 Gm11084 Csnk1e C1ql1 Dop1a Sobp Oprm1 Ulk2 Layn Sp140l2 Dis3 AB124611 Grid2 Dock6 Lrtm1 Bag4 Frmd6 Sqle Nup153 Zfp667 Adi1
Nr2f2 Pcdha6 Dmpk Actg2 Mthfsl Fbxw7 Bckdha Lyg1 Tomm20 Myzap Cdip1 Ppp1r18 Vat1 Cystm1 Rnf168 Nell2 Tmtc3 Furin Atxn2 Ntaq1 Clk2 Enho Ighv2-6 Wfdc3 Ldha
Mrps9 Prss16 Nipa1 Htr2a Ccl27a Iglj3p Tapt1 Trpm8 Orc2 Tspyl1 Ano8 Rhot1 Kyat3 Tmem63b Hoxd10 Enpp4 Mfsd6 Kctd11 Art3 Dcph1 Rpf2 Nob1 Atp8b1 Cxxc1 Slc25a19
Dcdc2c Vps8 Ift80 Kcnj16 Fat1 Prune2 Trmt9b Otp Nuggc Osgin1 Atp5f1e Cideb Hhipl1 Phb1 Tom1l1 Pml Pate1 Ralgps1 Seh1l Pwwp2a Ftsj1 Tmem125 Zmynd10 Gm5134 Mideas
Sypl1 Pcdha4b Cnot10 Atat1 Exoc3l Cradd Spx Gm28051 Agxt Eif1b Mxd1 Flt3l Rell2 Rps20 Tmx1 Ranbp3l Mis18a Gmeb1 Armc9 Sim1 Vav3 Ankrd22 Rps8 Enpp5 Defb36
Isg20l2 Qser1 Rsrp1 Btnl10 Tmem240 Tstd3 Mta2 Dynll1 Tmem184b Msh6 Gcsam Hmga2 Ubald2 Dusp6 Nradd Dhrs1 Bola2 Aunip Rps3 Glcci1 Mipol1 Tmem235 Ttc9c Lpp Syt16
Slc25a11 F3 Ston2 Pdcd2l Gpat4 Cckar Asphd2 Pnck Traj4 Glt8d2 Gng7 Gdf11 Nrbp1 Plcg2 Asb2 Angptl1 Ttll7 Mt2 Brd3 Rpl32 Hnrnpm Ipo5 Ptp4a3 Them6 Usp38
Cmpk1 Gm17720 Cct5 Pi4k2b Rgs17 Gpaa1 Ppp1r1a Pcdhac1 Arsg Mvb12b Best1 Tmem106a Madcam1 Ndufb4 Ercc6l2 Pigq Sgcb Srrm4 Fam227b Nsun6 Doc2b Tm9sf5 Mertk Fermt3 Sltm
Tcirg1 Kcnj4 Dcun1d2 Sox9 Dmac2 Smc3 Selenov Gm20509 Slc35g3 C1qtnf4 Nt5m Gzma Prr9 Tomm22 Ensa 4930404H24Rik Zfp35 Tmem41a Cxcl16 Drp2 Slc35b3 Phlda1 Mrps2 Il6 Hand1
Snapin Podxl2 Bhlha9 Rnf125 Ccdc60 Rnf217 Mknk1 Zxdc Ncaph2 Cep126 Cnppd1 Sil1 Ces2a Tmem160 Zfp708 Tpgs2 Or2t43 Slc17a3 Dscc1 Zfp112 Timp3 Pak1ip1 Klf2 Tex261 Gm5444
Entpd7 Zfp518b Mthfd2 Mapk4 Ccser2 Abi1 Oxct2a Lrriq1 Rtn1 Gdf10 Pdcd7 Mmp7 Echdc3 Crb1 Slc7a14 Ddhd1 Usp30 Psmd4 Pced1b Nubpl Rassf3 Ift140 Pde8b Susd2 8030474K03Rik
Ms4a20 Tshz2 Vdac3 Msh2 Sat1 Imp4 Akr1b7 Ighv8-5 Wfdc1 Tspan32 Noc2l Sumf2 Nprl3 Cux2 Rundc3a Zer1 Cfap126 Fgd2 Tdrp Ccdc73 Clk3 Ramp2 Slc7a6 Slc16a6 Lhfpl1
Phc3 Acss1 Trgv6 Gm20521 Ftl1 Matn1 Mtln Cnksr2 Snrnp70 Zfp41 Tenm4 Ccnjl Mrgprf Ndrg2 Dnmt3a B3gnt9 Lama3 Wdr54 Cpne2 Fibcd1 Tmem26 T Ro60 Ypel3 Cyb5r3
Gak Shisa9 Ranbp3 Slc12a4 Srebf1 Gpr156 Rpp30 Gm5468 Sp110 Wdr33 Pi16 H60b Psmg4 Serpinb6d Dcdc2b Tcf24 Azin1 Zfp503 Supt20 Thap7 Tmem132e 2900026A02Rik Rad54l2 Bpnt2 Foxe3
Tmtc2 Heatr1 Cckbr Gtf2h5 Ndufv2 Tm6sf1 Mapk1ip1l Nrn1 Dnajc30 Fbxo11 Sall3 Emd Pphln1 Slc36a1 Cfap119 Map1lc3a Luzp4 Slc38a8 Snrpf Krt24 Lman2l Lca5l Hsf2bp Eda Tg
Ahcy Pafah1b1 Orc1 Lypla2 Extl3 Psors1c2 Tlr12 Ep400 Spata31d1e Slc41a3 Dynlrb2 Chmp7 Elk1 Lnpk Dgke H3c1 Rab2a Cdv3 Pdzrn3 Smc4 Rdh16 Sos2 Rasd2 Lemd2 Npw
Haus5 Cnot12 Gfra1 Foxred1 Spata13 Dnase1l3 Smim14 Hcfc1r1 Adora2a Stx5a Trmt61a Adamts1 Trav9-2 Ntn5 Plxna2 Styxl1 Erich2 Ca5a Cd2 Sds Spred1 Slc25a34 Exoc7 Plod2 Cd274
Cimap1b Fam222a Ppig Ndufc1 Scrn1 Ankrd65 Nutm1 Pfn4 Trib2 Pou1f1 Myo3b Krtap5-5 Galt Lurap1l Cep162 Pcdh20 Rab34 Washc4 Ccdc74a Rai2 Isoc2a Cmc4 Abraxas2 Nenf Rfx2
Dnajc28 Mpp7 Strn4 Grin2d Radil Med27 Wdcp Pwp2 Cep19 Lta4h Trim36 Tut4 Xndc1 Ankrd55 Tmem210 Arl5a Ccdc182 Ccdc9 Rgl2 Bmp3 Slc4a1 Dnah7a Adamts17 Kif5c Rgs6
Styxl2 Psmc6 Zfpm1 Mrps22 Slbp Arhgap23 Eif2s1 Rpp40 H2ac25 Actr1a Bmpr1a Ulk4 Met Nav3 Efna3 Fermt2 G430095P16Rik Kcna1 Tppp Pgm2 Cmc1 3110082J24Rik Pygm Nkiras2 Aqr
Mtco1 Spire2 Mrps24 Col12a1 Serinc2 Atp6v1g2 Ccdc82 Khsrp Triap1 Nop9 Hnrnpa2b1 Kremen1 Dnajc15 Nhlh2 Abhd12b H2-Ob Kctd20 Ythdc1 Atf3 Cmtm8 Dlx3 Nr0b1 Ilf2 Phtf1 Bphl
A130057D12Rik Wdr91 Esr2 Hcar1 Cpne5 Dctn5 Serpina1f Atpaf1 Mospd3 Wfdc21 Bcl7a Gadd45a A730015C16Rik Dcaf7 Chrna9 Nsun7 Tomt Lin9 Nrn1l Ttc17 Sec23b Mrps26 Ube2f Ipo11 Trio
Saxo6 Mtg1 Mettl9 Tns1 Ppp1r8 Scnn1a Leprotl1 Phyhd1 Dyrk1b Zfp954 Btg4 Jph1 Tcap Nicn1 Gins3 Cep97 Slc23a3 Tufm Ccbe1 Adh5 Bmerb1 Arid1b Prss40 Haus1 Hook3
Ttk Klf14 Rnf10 Fbxo39 Prom1 Gnat1 Apeh Wbp2nl Sdha Cbr2 Eloc Tubb4b Aipl1 Cfap210 Bmp2k Dap3 Ptpn7 Ndufv3 Kat5 Fndc8 Col18a1 Fkbp3 Enkd1 Zmym5 Csnk1d
Wac Exog Sprtn Wrn Elk3 Ptprr Gars1 Rigi Eno4 Acbd5 Dnajc4 Ift20 P2rx3 Sall2 Aloxe3 Tgtp1 Ppfia2 Slc30a5 Rpap2 Kmt5c Fgf20 Accsl Uso1 Cyp2j13 Fam229b
Duox2 Atp8b5 Zswim3 Ptpn12 Abhd15 Nfkbiz Bmp5 Metap2 Rbms2 Tas2r41 Zwint Kmt2e Tmem168 Gabrg3 Cit Ighv3-3 Hsd17b10 Adgrf1 Trp53 Fam161b Gpatch2l Adar Fzd4 Lage3 Pomt2
Uqcrc2 Hacd2 Mcf2 Ppp1r1b Aqp9 Gm43720 Tspoap1 Derl3 Mcm9 Lrrd1 Hook2 Rhod Slco4c1 Gfm2 Npy Zp2 Csnk2a1 Gadd45gip1 Zc3h8 Rnf185 Camp Cenpn Tfr2 Ccdc12 Greb1l
Wfs1 Mroh8 Nipal3 Tsen54 Ppp1r36dn Ptges3 Kcnk12 Lin7a Nxnl2 Epha6 Cd99l2 Pitrm1 Mmd Cyp2w1 Inhba Tyro3 Xaf1 Icmt Sack1g Fgf4 Kalrn Bcl9l Anks1b Qtrt1 Gtpbp10
Rogdi Wdr86 Cblb Myt1l Dusp11 Las1l Kat2b Samd14 Morc1 Kcnn2 Pcgf2 Mrps28 Ythdf2 Pygo2 Dap Lrrc36 Zng1 Rasip1 Lilrb4a Cyp2ab1 Mslnl Cwc15 Sfrp4 Ticam1 Melk
Ube2m Odaph Sh3kbp1 Stox2 Rhpn1 R3hdm4 Zfp654 Snx7 Mff Rbm28 Nmb Tcea2 Carnmt1 Gkn3 Dnai7 Ccdc47 Zfp324 Igkv6-17 Snapc2 Dnpep Tdrkh Elmo3 Tbx21 Spryd4 Vcl
Trbv12-2 Zfp488 Rbm27 Brd10 Diablo Cdk6 Myh11 St6galnac6 Tpsg1 Kif1a Frrs1l Slc10a6 Cnr1 Mrps18a Shroom4 Aurka Col19a1 Tkfc Gm6871 Wdr31 Irx5 H1f3 Golgb1 Nif3l1 Hsf5
Emg1 Tpcn1 Gstm1 Pou2af3 Gpsm2 Hdx Cep57l1 Srrt Pabpc1l Abtb3 Gpr155 Zfr Bhmt2 Far2 Npepps Ankrd50 Snta1 Onecut2 Mdc1 Myo6 Zc3h12c Laptm4b Rhog Ndufa10 Nlrp3
Mroh1 Mrpl44 Slc41a2 Pin4 Rybp Mdga2 Srf Usp6nl Mesp2 Nr1d2 Tbc1d15 Gramd1c Fcnb Pglyrp4 Or6a2 Zfp771 Tbx2 Mgmt Pkdrej Rps27l Rnf169 Slc15a2 Sez6l2 Cpt2 Tex12
Rwdd3 Rbmx Ttn Dynlt1 Dnah7c St8sia5 Dsc2 Lrrc75a Brd9 Erln Med21 Cnpy3 Gpat3 Galnt18 Myo5c Gfm1 Treml4 Lmcd1 Zbtb26 Zfhx4 Atic Slc28a2 Rpl12 2410002F23Rik Cep85l
Slc24a2 Ripk3 Tbl1xr1 Thumpd2 Cyb5a Tdp2 Rint1 Clspn Tmem74 Fem1c Tnr Parp10 Clec12a Slc29a3 Myo5a Oma1 Srbd1 Cyrib Dynlt4 Oser1 Arhgap29 Neurog3 H2-Oa Sumo3 Zfp609
Tdrd12 Robo1 Slc34a2 Far1 Rapgef4 Gm26920 Kif18a Pdzk1ip1 Ppm1a Trbj2-7 Wwp2 Plekhg5 Dzip1l Bin2 Trav14-1 Btbd2 Psmc2 Fnip1 Igf2bp1 Cdan1 Gpx2 Srrm2 Tmem100 Golga7b Ift88
Rfx7 D430019H16Rik Hemgn Glt28d2 Hipk1 Igfbp4 Tmbim7 Ndufs1 Lrpap1 Srprb Adamts16 Ralgps2 Scara3 Pcdha2 Ttc5 Cd79a Cst9 Sncg Atp1b3 Cyp4x1 Ccdc3 Sema5b Prkcq Grm1 Mrpl17
Kif17 Nt5c3 Pmaip1 Cd200r4 Crnkl1 Cish Baiap2 Sacm1l Wipi1 Polr2b Pgc Endou Prss21 Wdr83os Fbxw5 Ddx43 Ddx17 Oaf Hmg20a Gpx8 Adamts15 Adamtsl5 Egfl8 Slc2a12 Hoxc6
Klhl24 Tmem141 Emilin1 Slc39a2 Cox7a2l Chmp2a Mpped1 Prkci H2bw2 Slc19a1 Syt14 Ltbp4 Ocstamp Cks1b Tmem184a Fam72a Slc5a11 Dlg1 Brcc3 Ywhab Tomm7 Kif15 Flcn Shroom2 Impdh1
Akap1 Gnptab Nfe2l3 Mapk9 Acp7 Nup37 Tom1l2 Rabep2 Pilra Ugt8a Ptpn23 Mrpl9 Ifitm7 Slc2a10 Cdkn1c Pkmyt1 Igsf10 Cdk8 Slc44a5 Samd5 Zfp553 Rpl37 Grb2 Nobox Gpr19
Rpain Cdc20 Emc8 Myrf Krt80 Xlr Foxa1 Rag2 Gm21992 Prr3 Cyp2r1 Ap4m1 Sdhc Mocs3 Lyl1 S1pr3 G6pc3 Syt5 Eif4e3 Zfx Arhgap30 Calcr Lpl Cercam Pnisr
Chrng Gtf2a1 Glt6d2 Clcn5 Arhgef9 Tmem185a Adgra3 Qrfpr Abca8b Fmnl1 Cox15 Rpn2 Arih2 Sdf2l1 Aamdc Trmt44 Trbv3 Htr2c Cfap69 Dux Eva1c Psmb6 Piwil4 Eya3 Rexo4
Auh Nsd2 Repin1 Zfp652 Mplkipl1 Ints6 Tep1 Arhgap36 Polq Tspo Hs3st1 Lrch3 Cby1 Sac3d1 Rasgrp3 Faap24 Panx2 Msh5 Ube2b Pcp4 Folr2 Zmat3 Gstm5 Map2k3 Trim39
Blzf1 Lrwd1 Trip13 Col14a1 Msi2 Ms4a4d Iqcg Drc3 Cacna1i Slc14a1 Zap70 Chsy1 Slc38a3 Sfrp5 Apln Ric8a Ccdc81 Fcgr1 Cln5 Amer2 Ints8 Cdk4 Erich6b Gprc5a Catsperg1
Spred3 Chaf1b Mpp2 Rfc2 Kcnh5 Liat1 Chrdl2 Arpc1a Mkrn2 Ighm Cracdl Patl1 Cep170 Tbc1d20 Cmpk2 Tbc1d1 Srsf2 Arap2 Fut2 Dbnl Cdkn2a Gjb4 Shfl Cx3cr1 Smim33
Arhgef11 Igfbp2 Ccdc150 Tssk1b Plod3 A330017A19Rik Prmt9 Eps8l1 Il1a Rflnb Slc25a30 Scn3a Irgm1 Hipk3 Copz1 Lrrc59 Actrt2 Lcmt1 Actr10 Serinc5 Mtpn Neu4 Iqcc Cacnb4 Acot13
Sirt7 Ifitm1 Or5p66 Pkn2 Stk38l Nab1 Mzb1 Hipk2 H2ac13 Tm6sf2 Foxo1 Klhl35 Gm14393 Rab11fip2 Msn Rxylt1 Atl2 Rusc2 Cnn2 Fam229a Prm2 Calml3 P2ry14 Gpr143 Cdc42
Nphp1 Mrpl49 Syt11 Nkain1 Nbas Ghsr Etaa1 Ascc2 Prpf18 Hsd11b1 Dlc1 Znrd2 Pheta2 Anxa10 Alg3 Plcl2 Il1r1 Abhd11 Tomm70a Aurkc Tnfaip8l1 Fstl4 Commd3 Kctd15 Traf3ip2
Rab27a Cstf3 Gm6569 Nkx2-4 Gpcpd1 Piwil2 Ptprn2 A730071L15Rik Eef1akmt1 Abcg1 Hgf Hmgcll1 Rimklb Kmt5b Plk1 Spc25 Pdzd8 Gm5148 Dchs2 Llgl1 Pts Ccdc172 Atr Spta1 Sowaha
Heatr5b Slc6a13 Lyar Tbc1d22a Anxa1 Prrc2a Atxn7l2 Galnt5 Mnt Gm26620 Kansl1 Ly6d Proser3 Hnrnpc Or2j6 Ighv1-74 Sbf1 Rbis Dhrs13 Cenpp Ppp1ca Nos2 Hgh1 Aspg Nphp3
Itga7 Tmem202 Clcn1 Ggnbp1 Zfp329 Tex30 Tecr Alyref Zfp235 Dcdc2a Abtb1 Daam2 Med10 Kcne5 Polr3b Mdh2 Ehd2 Mep1a Spast Slc13a2 Gpam Zbtb4 Rpe Npas4 Prss32
As3mt Slc9a5 Atp6v1c1 Gpr25 Rnf183 Esyt2 Cyren Ccno Xkr6 Igkv15-103 Cbx4 Hs3st4 Ereg Rccd1 Il11ra1 Alox5 Atrn Mrgpra9 Heatr5a Ei24 Synpr Igkv4-79 Rdh8 Cmah Cd9
Spmip8 Slc9a2 Ddx59 Riok2 Zfp958 Klc2 Serpina3b Vipr1 Ppp2r1b Pias2 Cnp Ggn Ctnna3 Desi1 Whr1 Pmis2 Cadm2 Gm11110 Stap2 Bbs7 Gata3 H2ac12 Dysf Borcs7 Bcl3
Hp Bod1l Kpna7 Etnppl Plxnc1 Dock4 Pmel Bcan Gm3468 Nop53 Htra2 Tnfrsf14 Arhgap32 Dok4 Gtsf1l Zbtb35 Ireb2 Six3 Dock7 Usp12 Rtca Agfg2 Gm10840 Zfp946 Tmem126a
Snap47 Dspp Acacb P4htm Lmo3 Socs3 Apobr Gps2 Exosc10 Wdr25 Card19 Klc4 Smg6 Psd4 Fcer2a Rabl6 Tmem198b Gk Mbd4 Nub1 Pdzd9 Zfp444 Dda1 Tma16 Zswim9
Pde8a Sumf1 Rsad2 Rubcnl Fcgr3 BC051142 Pid1 Gm28047 Tex52 Mpi Alkbh8 Hck Fam171b Ap3d1 Ybx2 Npy2r Slc25a42 Zfp703 Cracr2b Nsmce1 Sorbs1 Get4 Oxt Ankra2 Il1f9
Ikzf2 Diras2 Prex1 AY074887 Ptdss2 Timm50 Slc35e2 Gk5 Sacs 4930474N05Rik Plcb1 H2bc7 Ube2g1 Rps19 Kiss1 Cimip3 Dolpp1 Efemp1 Otud7b Ccdc183 Hnrnpa1 Ramacl Trap1 Dlg2 Ergic1
Faf2 Wfdc15a Rttn 4930522L14Rik Armcx6 Zfp715 Spag17 Eml4 Capn2 Ect2l Gpr150 Glis2 Rufy1 Carf Reep6 Upk1a Slc31a2 Bank1 Mrps23 Nxt2 Arf3 Fgfr1op2 Whrn Izumo2 Bgn
Eif2s3x Defb23 Dad1 Ppil2 Tmem201 Ddx6 Mapk8ip2 Gm21981 Ccdc192 Lin37 Tkt Uts2r Gdap2 Plpp7 Tle2 BC030500 Hsd17b4 Hacl2 Cdkl1 Enoph1 Bpgm Upk1b Arfrp1 Sh3bp1 Cwc25
Arl11 Zfp62 Celsr1 Cnih2 Mtdh Smarcad1 Spsb2 Prokr1 Chil3 Stxbp6 Gm10837 St3gal6 Oxr1 Asap2 Tbc1d9 Col4a2 Nr2e3 Eya2 Ankrd2 Nrg2 Vegfc Hmox2 Krt75 Gimap7 Trappc6a
S100a6 Pop4 Naxe Cbfb Stau1 Ints9 Epn1 Nectin2 Cep57 Tbc1d31 Slc4a3 Frmpd4 Ccl7 Sowahc Cers2 Lrrc25 Drd2 Cxcl14 Aldh2 Ccdc126 Cyp1a1 Aph1a Zcchc13 Fam228a Hid1
Tpr Tpi1 Zfp872 Sun2 Zfp655 Ccdc91 Aldh9a1 Elf1 Mkks C1qtnf6 Rab3il1 Ntsr1 Gm20458 Pih1d1 Sstr1 Galnt12 Siglech Obsl1 Ndufa1 4921508M14Rik Mc4r Ints2 Pola1 Prom2 Npm1
Siglecl2 Chchd3 Hus1 Atp11a Nfkbia Nalcn H1f0 Rubcn Lrch2 Pcyox1l Slc47a1 Cyp26a1 Ndrg4 Ada Ppp1r12b Ppp3ca Slc38a6 Epyc H2-T3 1700012B07Rik Folh1 Dclk1 Myom2 Dgat1 Rpl13a
Hscb Tchp Gbp7 Tlk2 Fuca2 Cibar1 Pth2 Etl4 Sirt5 Acsf3 Morc2a Smu1 Nlrp12 Pex1 Creb3l1 Tarm1 Cpe Orc6 Larp7 Pgap3 Dhx16 Cnnm3 Cyb561a3 Mia2 Obi1
Six2 Tpp2 Coq10a Arcn1 Grep1 C3 Bcar3 Ppp1r7 Scg5 AW551984 Lyz2 Gm28044 Abca13 Zfp811 Fus Sh3pxd2b Dclre1b Mims2 Mark3 Tbc1d2b Shld2 Arid4a Abce1 Coa7 Arsj
Col9a1 Slc35f2 Ribc1 Pkd1 Slc38a2 Unc80 Acot1 Fam114a2 Dnttip2 Sult5a1 Ncoa6 Dcp1b Fastkd5 Pkp3 Wdr3 Oasl2 Ankrd35 Nme3 Rexo5 Pnmt Ppp1r26 Sall4 Colec12 Klhl20 Syde1
Rfng Col4a1 Khk Synj2bp Prss55 Slc27a4 Trnt1 Slc7a6os Foxe1 Abcb6 Rrs1 Smpd1 Rnf208 Ak7 Tmem120b Ddx52 Ptgdr2 Krtap17-1 Csrnp2 Mtrr Amacr Lrmda Tarbp1 Ptk2b Troap
Otop1 Pcid2 Psmb5 Amer3 Bub1 Zkscan16 Uggt2 Dnd1 Rhoh Klhl13 Gnas Lrrc8d Palm Parl Lrriq4 Ndufa9 Vmn1r211 Bms1 Ctdnep1 Npdc1 Gas1 Fas Duoxa1 Lrrc3 Aven
Tspyl2 Ube2e1 Adam9 Cpm Lmtk2 Fam199x Nipal2 Ascl5 Grap Trpv4 Treml6 2010109A12Rik Fv1 Bclaf3 Xpnpep2 Tal2 Gpr18 Epm2a Insyn2b Or4b1b Spef1l Fxr1 Cpne9 Tfap2d Hnrnpd
Akt3 Cdh10 Snip1 Slc19a2 Fbxo7 C1ql2 Lrba Ctso Atp11b Plekha5 Stip1 Kansl1l Praf2 Bcl2l1 Slc1a6 Ncapg2 Gmcl1 Ldb2 Myocd Lcmt2 Ap1s2 Myl12a Kdm3b D630045J12Rik Hnrnpa3
Abhd10 Clu Entr1 Pinx1 Itpripl1 Brd4 Vps4b Cdh6 Mlx BC035947 Cd72 Rora Pex16 Gria4 Mlc1 Nell1 Foxb1 Cd22 Cep76 Abcd3 Atp9b Trdj2 Cops5 Smim19 Clcn7
Smim43 Palb2 Ankhd1 Tmem217 Alox12 Alpk2 Cdk13 Ahnak2 Rps6 Tmed10 Nap1l4 Gpr55 Gxylt1 Sbk2 Slc5a5 Mmp10 Ppcdc Acsl4 Ppp1r14bl Atg4a Rad51ap1 Fbxo3 Tmem126b Gprc5b Or51f1
Ankrd49 Pold4 Bend3 Zfp12 Wfikkn2 4930469K13Rik Tex54 Ube2a Ppt2 Mrps31 Elapor2 Slc38a9 Kif26b Tada2a E2f8 Sh2b1 Ctnnal1 Nhs Itgad Klhl31 Igfbp3 Gstp3 Ola1 Akna Trim17
Gpc6 Frmd4a Sec24b Tet2 Gm9961 Krtap31-3 Dhrs7 Fgd3 Puf60 Pdcd5 Atg7 Mrps16 Tfb1m Parva Arid3a Tmem120a Nop58 Rasd1 Crebrf Pdss2 Caln1 Id4 Gm9881 Ppp5c Lypd8
Zfp677 Pitpnb Ttc36 Atf5 Adam11 Pcyox1 Ap2b1 Stard7 Gse1 Armc5 Kdm1a Pogz Mxd4 Ackr3 Tcaf1 Kcnq2 Alx4 Hpdl Cldn15 Pipox Pfn3 C1rl Abhd5 Gpt Cdh22
Lamp1 Isca1 Klk6 Tbc1d30 Cdc16 Zbtb2 Faim Pip4p2 Gpsm3 Zfp566 Psmb2 Ocel1 Alyref2 Dnajc22 St18 Drd3 Ndfip1 Kntc1 Alkal2 Tbc1d8b Igkv19-93 Slc30a4 Gm17606 Lmo1 Nkap
Dedd Pafah1b3 Tgfbr3l Hadh Brinp3 Dgkh Zfp712 Cenpu Irx1 Lhpp Acp2 Rnf128 Glrx3 Romo1 Cep128 Zfp281 Nsf Aif1l Steap1 Csf2ra Rfk Bet1l Gm10521 Zfp58 Prdm1
Urod Rxra Wdr82 Atg101 Srpra Sp100 Reep3 Rbm34 Ccar1 Omg Traf7 Pcdh19 Kndc1 Man1a2 Akr1d1 Krabd3 Rbm3 Zfp941 Herc6 Nt5c1a Ccsap Trp53bp1 Vps37d Sh2d3c Lmntd1
Atp5f1a Atn1 Procr Mmrn2 Sntg1 Bbs9 Hes5 Agtr1a P3r3urf Dnajb14 Stk40 Cpsf4l Il36a Rab11fip5 Vps53 Rpl6 H2-M5 Phactr3 Wdr46 Arl2 Oxct2b Slc16a8 Trib3 C2cd2 Or8d6
Loxl4 Slc2a6 Hnrnpa0 Uty Vsig8 Gdf15 Gm2974 Erh Lyrm2 Irag1 Olfr13 Plekho2 Lancl3 Kmt5a Cdk5rap2 Exosc8 Tmem178 Tnfrsf25 Taf1d Tmem25 Tmem17 Mtmr3 Srsf5 Kcnc1 Kif16b
Lrrc27 Cfap100 Nfia Mef2d Dusp4 Rpl29 Rpl22l1 Sumo1 Mrpl47 Il20rb Fau Hspa9 Rnf216 Ldlrad2 Mgat4f Adgb Eif2b2 Rhov Sptb Galr1 Fis1 Zbtb47 Epb41l1 Pxn Rnf213
Cnot9 Hells Cntnap3 Hace1 Poc1a Krt77 Pcyt2 Sgip1 Bmp8a Slfn3 Alad Marf1 Kpna1 Dtd2 Eif4a3 Hoxb1 Slc25a32 Fgg Mtrf1 Irgq Crocc Abcg8 Spaca9 Bmi1 Snx31
Cbarp Fam131b Ly6h Suclg1 Sar1a Ctr9 Aste1 Coxfa4 Mab21l1 Cggbp1 Sema6d Gm19345 Pcdha1 Traf4 Rnf145 Mto1 Snrpe Dbr1 Tmem215 Ptchd4 Prrg2 Lgals4 Tfb2m Peak1 Polr2a
Cdk2 Zfp786 Scai Adgre5 Defb30 Ahdc1 Efhd1 Tmppe Vit Eif4b Zfp882 Ndufs2 Yipf5 Limk2 Clstn2 Eipr1 Mks1 Wwox Meox2 Prr15 Siglec5 Leng1 Il31ra Tbrg4 Rabl3
Abca2 Tgtp2 Rnf111 Gm28042 Cct2 Mob3b Clic4 Comtd1 Msln Or7a39 Alg11 Mrgpre Gstm4 Neil2 D8Ertd738e Kat2a Krt33a Desi2 Adprm Cdc25a Ndufaf1 Itk Ktn1 Atoh7 Rbm10
